Set: top1
Organism: Homo sapiens
Source: Harmonizome dataset GeneRIF Biological Term Annotations
Set type: biological term
Association: gene-biological term associations from literature-supported statements describing functions of genes
Measurement: association by literature curation
topoisomerase (DNA) I. This gene encodes a DNA topoisomerase, an enzyme that controls and alters the topologic states of DNA during transcription. This enzyme catalyzes the transient breaking and rejoining of a single strand of DNA which allows the strands to pass through one another, thus altering the topology of DNA. This gene is localized to chromosome 20 and has pseudogenes which reside on chromosomes 1 and 22. [provided by RefSeq, Jul 2008] (NCBI Entrez Gene Database, 7150)

Genes (20):
SUMO1, AICDA, HIF1A, BRCA1, DCLRE1B, TOP1, BTBD2, MET, BTBD1, ATR, TOPORS, TDP1, BLM, MIR23A, PAWR, POLR2A, PARP1, SLX4, MUS81, TOP2A
